STK32B
Homo sapiens, miEAA, NPInter mature

microRNAs (11):
hsa-miR-1268a, hsa-miR-1270, hsa-miR-128-3p, hsa-miR-2115-3p, hsa-miR-27a-3p, hsa-miR-27b-3p, hsa-miR-34c-3p, hsa-miR-520g-3p, hsa-miR-585-3p, hsa-miR-622, hsa-miR-650
